Organism: Homo sapiens
Source: Harmonizome dataset DisGeNET Gene-Phenotype Associations
Set type: phenotype
Association: gene-phenotype associations curated from genetic association studies
Measurement: genetic association by data aggregation from genome-wide association and other genetic association studies

Genes (10):
- MAGED2 (MAGE family member D2)
- GREB1L (GREB1 like retinoic acid receptor coactivator)
- CLCNKB (chloride voltage-gated channel Kb)
- RET (ret proto-oncogene)
- KCNJ1 (potassium inwardly rectifying channel subfamily J member 1)
- ITGA8 (integrin subunit alpha 8)
- BSND (barttin CLCNK type accessory subunit beta)
- SLC12A1 (solute carrier family 12 member 1)
- CLCNKA (chloride voltage-gated channel Ka)
- FGF20 (fibroblast growth factor 20)

Gene set: Fetal Polyuria
Abnormally increased production of urine by the fetus resulting in polyhydramnios. (Human Phenotype Ontology, HP_0001563)
Link: https://www.disgenet.org/browser/0/1/0/C1865279
